PPP4R1 (Homo sapiens): relations recorded in MSigDB transcription factor motif sets

PPP4R1 has its expression controlled by LEF1; VDR; ZEB1.